# regulation of cell proliferation (GO:0042127)

Organism: Danio rerio
Source: FishEnrichr library GO Biological Process 2018
Set type: genes annotated to a Gene Ontology biological process

Genes (51):
adcyap1a, adcyap1b, adora2aa, bcl6aa, bmp4, ccna1, ccna2, ccnb1, ccnb2, ccnb3, ccnf, ccni, ccni2, ccnj, cdk9, cntf, csk, etv5a, fgf19, fgf1a, frk, gdf6a, hdac1, hic1, il11ra,
junba, junbb, klhl41b, matk, men1, naa35, nf1a, nf1b, pdf, ptk2ab, shha, si:ch73-340m8, si:dkey-42i9, si:dkey-79d12, sla1a, src, tbx20, tec, tgif1, tnk1, tnk2b, trpm7, wt1a, wt1b, zgc:153631,
zgc:153759
